StemCell_Komor05_39genes
Homo sapiens, GeneSigDB

Table 4. Genes differentially expressed in erythropoiesis The expression of each gene is at least threefold upregulated in cells stimulated for erythropoietic differentiation compared with cells stimulated for granulopoiesis and megakaryopoiesis at each of the designated time points. For each gene  the day of differential expression is indicated.

Tissue: Stem Cell
Study organism: Human
Platform: affy_U133A
Source paper: PMID 15955831, Table41

Genes (39):
- ART4 (ADP-ribosyltransferase 4 (inactive) (Dombrock blood group))
- IFI27 (interferon alpha inducible protein 27)
- KEL (Kell metallo-endopeptidase (Kell blood group))
- HBZ (hemoglobin subunit zeta)
- MID1 (midline 1)
- GDF15 (growth differentiation factor 15)
- GYPB (glycophorin B (MNS blood group))
- ERMAP (erythroblast membrane associated protein (Scianna blood group))
- PKLR (pyruvate kinase L/R)
- PHF21B (PHD finger protein 21B)
- TNXB (tenascin XB)
- MST1 (macrophage stimulating 1)
- TGM2 (transglutaminase 2)
- CXCL8 (C-X-C motif chemokine ligand 8)
- EPB42 (erythrocyte membrane protein band 4.2)
- TMOD1 (tropomodulin 1)
- DOCK9 (dedicator of cytokinesis 9)
- GYPE (glycophorin E (MNS blood group))
- SPTB (spectrin beta, erythrocytic)
- PRDX2 (peroxiredoxin 2)
- CALB1 (calbindin 1)
- RAP1GAP (RAP1 GTPase activating protein)
- TNS1 (tensin 1)
- PAPPA (pappalysin 1)
- TRIM10 (tripartite motif containing 10)
- FKBPL (FKBP prolyl isomerase like)
- GYPA (glycophorin A (MNS blood group))
- IL15RA (interleukin 15 receptor subunit alpha)
- RECQL4 (RecQ like helicase 4)
- ANK1 (ankyrin 1)
- ADD2 (adducin 2)
- PLEK2 (pleckstrin 2)
- SORBS1 (sorbin and SH3 domain containing 1)
- NUDT4 (nudix hydrolase 4)
- TSPO2 (translocator protein 2)
- HPS1 (HPS1 biogenesis of lysosomal organelles complex 3 subunit 1)
- APLNR (apelin receptor)
- RHD (Rh blood group D antigen)
- ACKR1 (atypical chemokine receptor 1 (Duffy blood group))
